Organism: Homo sapiens
Source: Harmonizome
Proteins glycosylated by saccharide ligands from glycosylation site citations

CD40LG (G61894MD)
TFPI (G65832JS)
PLAT (G01769FS)
CD40LG (G67971GL)
KLK6 (G21327TO)
F10 (G85678WN)
UMOD (G16265OF)
CD59, PTGDS, UMOD (G30799SW)
THPO (G56501FP)
ZP3 (G48856VC)
TFPI (G07947TY)
PIGR, PSAP (G42666HT)
CSN1S1, GLG1, HP, LTF (G91255CS)
APMAP, CD14, EFNA1, HEXB, IGHE, MFGE8 (G02402FF)
KLK3 (G89941FZ)
APOD, LAMP2, SLC3A2 (G03461SC)
F3 (G47832TO)
ZP3 (G25323VU)
PLAT (G35808UX)
IL2 (G97037FD)
UMOD (G76294TY)
UMOD (G40554DX)
FSHB (G51177EP)
EPO (G29097SS)
UMOD (G41981MA)
ALPI, EPO, TFPI (G31991IV)
F3, IGHG1, IGHG2, IGHG3, IGHG4 (G36836GD)
CD59, PTGDS (G23133OF)
PLAT (G85618VM)
CGA (G97028UT)

Collection: GlyGen Glycosylated Proteins
